Organism: Candida parapsilosis CDC317
Source: Gene Ontology annotations
Aspect: biological process
Evidence codes: IEA electronic annotation

Genes annotated directly (1):
- CPAR2_103860 (DNA-binding ATPase): acts upstream of or within, IEA

GO term: molybdate ion export from vacuole
The directed movement of molybdate ions out of the vacuole.
Identifier: GO:0090414
Parent terms: is a molybdate ion transport; is a vacuolar transmembrane transport
